Pathway: mRNA Splicing
Species: Rattus norvegicus
Database: Reactome, Enrichment Map gene sets
Identifier: R-RNO-72172.1
Note: members projected from human orthologs

Genes (195):
AC109542.1, Acin1, Alyref, Aqr, Bcas2, Bud13, Bud31, C3h9orf78, Cactin, Casc3, Ccdc12, Cdc40, Cdc5l, Cherp, Crnkl1, Ctnnbl1, Cwc15, Cwc22, Cwc25, Ddx23, Ddx39b, Ddx41, Ddx42, Ddx46, Ddx5,
Dhx15, Dhx35, Dhx38, Dhx8, Dhx9, Eftud2, Eif4a3, Fam32a, Fam50a, Fus, Gpatch1, Gtf2f1, Gtf2f2, Hnrnpa1, Hnrnpa2b1, Hnrnpc, Hnrnpd, Hnrnpf, Hnrnph1, Hnrnph2, Hnrnpk, Hnrnpl, Hnrnpr, Hnrnpr-ps2, Hnrnpu,
Hspa8, Htatsf1, Ik, Isy1, Leng1, LOC100911361, LOC120098305, Lsm2, Lsm3, Lsm4, Lsm5, Lsm6, Lsm7, Lsm8, Luc7l3, Magoh, Magohb, Mfap1al1, Mtrex, Ncbp1, Ncbp2, Nkap, Nsrp1, Pcbp1, Pcbp2,
Pdcd7, Phf5a, Plrg1, Pnn, Polr2a, Polr2b, Polr2c, Polr2d, Polr2e, Polr2f, Polr2g, Polr2i, Polr2j, Ppih, Ppil1, Ppil2, Ppil3, Ppil4, Ppwd1, Pqbp1, Prcc, Prkrip1, Prpf18, Prpf19, Prpf3,
Prpf31, Prpf38a, Prpf4, Prpf40a, Prpf4b, Prpf6, Prpf8, Ptbp1, Puf60, Rbm10, Rbm17, Rbm22, Rbm25, Rbm25l1, Rbm39, Rbm42, Rbm5, Rbm7, Rbm8a, Rbmx, Rbmx2, Rnpc3, Rnps1, Sap18, Sart1,
Sde2, Sf1, Sf3a1, Sf3a2, Sf3a3, Sf3b1, Sf3b2, Sf3b3, Sf3b4, Sf3b5, Slu7, Smndc1, Smu1, Snip1, Snrnp200, Snrnp25, Snrnp27, Snrnp35, Snrnp40, Snrnp48, Snrnp70, Snrpa, Snrpa1, Snrpb, Snrpc,
Snrpd1, Snrpd2, Snrpd3, Snrpe, Snrpf, Snrpg, Snrpn, Snu13, Snw1, Srrm1, Srrm2, Srrt, Srsf1, Srsf10, Srsf11, Srsf12, Srsf19, Srsf2, Srsf3, Srsf5, Srsf7, Srsf9, Steep1, Sugp1, Syf2,
Tcerg1, Tra2b, U2af1, U2af1l4, U2af2, U2surp, Ubl5, Upf3b, Usp39, Wbp11, Wbp4, Wdr70, Xab2, Ybx1, Yju2, Zcrb1, Zfp830, Zmat2, Zmat5, Zrsr2
